GO term: positive regulation of glucosylceramide catabolic process
Species: Homo sapiens
Database: Gene Ontology annotations
Description: Any process that activates or increases the frequency, rate or extent of glucosylceramide catabolic process.
Identifier: GO:2000753
Synonyms: positive regulation of glucosylceramide breakdown; positive regulation of glucosylceramide catabolism; positive regulation of glucosylceramide degradation
Parent terms: is a positive regulation of lipid catabolic process; is a regulation of glucosylceramide catabolic process
Regulates: positively regulates glucosylceramide catabolic process
Aspect: biological process
Evidence codes: IMP mutant phenotype

Genes annotated directly (1):
- PRKCD (protein kinase C delta): involved in, IMP PMID:19279011
